MYL7 (Homo sapiens): relations recorded in MSigDB transcription factor motif sets

MYL7 has its expression controlled by GATA3; LMO2; SRF.